GO0017160 ral gtpase binding
Homo sapiens, miEAA, miRWalk GO mature

microRNAs (28):
hsa-let-7b-5p hsa-miR-1-3p hsa-miR-10a-5p hsa-miR-10b-5p hsa-miR-125a-5p hsa-miR-149-5p hsa-miR-155-5p hsa-miR-16-5p hsa-miR-1914-5p hsa-miR-193b-3p hsa-miR-196a-5p hsa-miR-200c-3p hsa-miR-20a-5p hsa-miR-221-3p hsa-miR-222-3p hsa-miR-23a-3p hsa-miR-23b-3p hsa-miR-30a-5p hsa-miR-30d-5p hsa-miR-31-5p hsa-miR-324-5p hsa-miR-331-3p hsa-miR-378a-3p hsa-miR-484 hsa-miR-615-3p
hsa-miR-7-5p hsa-miR-92a-3p hsa-miR-92b-3p
